Relations of Homo sapiens PAFAH1B2 in MSigDB transcription factor motif sets, through Pathway Commons

PAFAH1B2 has its expression controlled by ELK1; ETS1; ETV7; GABPA; GABPB1; GABPB2; MAZ; SOX9.